# cytoplasm (part 4 of 4)

Organism: Homo sapiens
Source: Harmonizome dataset COMPARTMENTS Curated Protein Localization Evidence Scores
Set type: cellular component
Association: protein-cellular component associations by integrating evidence from manual literature curation
Measurement: association by literature curation

All of the contents of a cell excluding the plasma membrane and nucleus, but including other subcellular structures. (Gene Ontology, GO_0005737)

Genes, continued:
EPB41L3, ACSS3, RNF170, C14orf119, UFD1, DENND2D, ANKS1B, ADAM15, SHANK3, SHANK2, SHANK1, RPL13AP3, SKA3, SAMD4A, GAS2L3, NLGN3, CDC42EP3, CDC42EP4, XRCC2, SERPINB1, SERPINB3, SERPINB4, SERPINB7, SPATA17, SPATA16,
SPATA19, CITED4, CSNK1A1L, RIN2, ZNF415, RASA3, ABLIM1, ABLIM3, NAA80, SIPA1L1, PPFIA4, PDX1, KLHL10, SLK, SLA, RAPGEF6, ZNF383, IFT43, MAP1LC3B2, CAPSL, ACTR3B, WDR19, WDR18, SLC25A35, SLC25A34,
SLC25A37, SLC25A36, SLC25A30, SLC25A33, SLC25A39, SLC25A38, TUBA1B, RIMKLA, POMT2, NPLOC4, SMU1, IRAK1BP1, MYLK3, TRMT44, PFN2, PFN3, PFN4, USP17L3, DPH1, CEP120, CSDC2, INTS11, RGS4, RGS7, RGS1,
RGS8, RGS9, MRPS2, NKIRAS2, NKIRAS1, AKR7A2, MARCHF11, PLCD4, HSD11B2, CHIC1, ENTR1, RIF1, ERG, NSMCE3, SCN1A, UBXN11, SNHG29, HIGD2A, MESD, HNRNPAB, MTX1, KRIT1, WWP2, UBA3, SCD5,
PRUNE2, ACOT13, MYO15B, MYO15A, CARMIL2, CYP4X1, KLC2, KLC3, KLC4, CHCHD7, CHCHD5, NUMBL, GSTA5, KIFC2, KIFC3, KIFC1, AGAP1, AGAP3, GDPD2, GDPD5, LRRC7, LRRC1, PLD3, ST20, CAMSAP1,
TPPP3, TPPP2, KBTBD8, RBM24, EPHA8, TAPBPL, TSPY3, GFM2, RPS4Y2, PLCL1, HNRNPR, CLYBL, HNRNPL, DNLZ, ZNF274, HERC4, PEX5L, LRP5, CALR3, TBCCD1, PTPN20, PTPN21, FANK1, AVIL, SAMD1,
LRRC18, SVOP, GATD3, TTC21B, PABPN1L, HSFX1, TRAPPC9, TRAPPC8, TRAPPC1, TRAPPC3, TRAPPC2, TRAPPC5, MAIP1, ECRG4, ILDR2, GLTP, CDCA3, RELT, DIPK1C, DIPK1B, FBXL20, FBXL22, FAM168B, TEX14, TEX10,
LRP2BP, EGR3, EGR4, SFRP2, SFRP5, TGFB1I1, MRPL14, MRPL16, MRPL17, MRPL19, RNF122, GPN1, SIAH3, DENND1C, DENND1B, UBE2J2, PCBP4, PTGR2, MTUS1, MTUS2, CEP112, PPP1R14D, PPP1R14B, PPP1R14C, PPP1R14A,
SSC5D, CDK20, OCIAD2, OCIAD1, TEX19, TEKT3, TEKT5, TEKT4, AEBP1, NIT1, HCFC1R1, ZFTRAF1, CR1L, CARS2, SERPINA9, PPIAL4A, SYNPO, ALOXE3, LMOD3, MCCD1, NASP, TMEM130, TMEM138, COQ5, URAD,
AUP1, SKI, DENND2A, RABAC1, PHF1, SERP2, ST6GAL2, GDF5-AS1, VARS2, NBAS, DRD1, TTC9B, ENTPD7, SEL1L, FIBIN, BCLAF3, DIAPH1, DIAPH3, SNX30, SNX32, IRGM, TRIM55, TRIM54, TRIM50, NREP,
CYS1, HSD17B6, PEBP1, PEBP4, DNAJC15, CTTNBP2NL, KLHDC10, B9D1, PGK2, ARPC5L, TAF7L, BCL2L2, PRAF2, NPHS2, TMED6, TMED4, ARPP19, BAIAP2L2, HKDC1, CYP4F22, TP53I13, MTIF3, YRDC, EWSR1, SERINC5,
SERINC1, SDF2L1, OTUB1, SCRN1, TMEM208, ELAPOR1, DVL3, KLHL42, KLHL40, UGT2B17, UGT2B10, UGT2B11, BRWD1, SLC4A1AP, BPIFB4, WDR47, KIF21A, JSRP1, EMX1, MAP3K13, JAKMIP3, JAKMIP2, JAKMIP1, CCAR1, UGT2B15,
DDHD1, DNAJC14, TPGS2, NUP210, ZMIZ1, HOGA1, DCLK3, DCLK2, NOX4, UBE3B, UBE3C, UBE3A, UBE3D, GLOD4, NAA20, NAA25, OTUD7A, KIF9, KIF6, AARSD1, IFI44, EVA1A, TBC1D10B, NUTM1, ETNPPL,
RESP18, POM121, SPANXD, SPANXC, RAD51D, TCTN2, TCTN1, SERPINB11, SYNE3, KIF21B, SNTA1, TNF, LETM2, COPS7A, C2orf15, PLBD2, TRAPPC11, TRAPPC10, CST7, CMC1, MAP3K11, CTNNA3, STXBP5L, EPB41L4B, EPB41L4A,
ZFAND2B, ZFAND2A, ACSF2, RBFOX3, ANKRD6, DNAH14, DNAH10, DNAH12, TUBA8, RGS16, RGS13, RGS10, RGS11, RGS18, TTLL11, MYO3B, PHLDA3, PHLDA2, GHDC, BFAR, CNPY2, SYPL1, SYPL2, IBA57, TARS2,
CLIC6, VIL1, DNAJB14, PPIAL4C, ATAT1, ASAP1, ASAP3, ARHGAP27, HHAT, RBFA, RSAD1, PLSCR3, TAMALIN, TSNAXIP1, PKD1, KCNK2, DAZ3, DAZ2, DAZ1, DAZ4, TMEM132A, GLYATL2, RND2, LRRC49, CCDC154,
RINL, SPZ1, PALMD, PALM3, GAL3ST3, GAL3ST2, GAL3ST4, GULP1, TMEM109, NACAD, FRZB, HLTF, TMCC1, ZNF365, DUSP22, FBXO38, SLC25A53, SLC25A52, SLC25A51, KIAA0513, TTBK1, ACBD6, RNF19A, KLHL27, NEK3,
NEK8, LETMD1, IMPACT, EVC2, AURKC, PMP2, HS3ST4, NFATC2IP, BLID, HTR2A, P2RX7, DMAC2L, CASS4, DOC2A, HHIP, KRT17, NBPF9, NBPF4, NBPF3, NBPF1, TMEM259, TM9SF1, FUZ, RASGEF1B, SMYD1,
SMYD3, TTC41P, CLK3, MTO1, SPATA33, CIDEA, HSF2, GOLT1A, VMAC, LMF2, ZMYND15, ZMYND19, SNN, PISD, TOPAZ1, ACTR10, ARL14, DHRS7B, ARL14EP, CALML6, CREM, ANKRD13B, TMSB10, ACSM5, ACSM4,
ACSM6, TRIM29, DNAJC24, DTD2, ZNF385A, TMPO, PEAK1, KANK4, MYLIP, FZD1, FZD6, FZD7, FZD8, PSPC1, ANKRD37, GDPD1, SLC27A3, AK8, TBCD, MMD, SH2D3C, PIP4P2, PIP4P1, TULP2, TULP1,
TFIP11, LIMS3, ST13P5, SUN2, ERP27, NSG2, CIMAP3, SCN3B, IPO8, IPO4, SCPEP1, MGAT5B, FADS3, BOD1, PAPPA, TSN, USP17L1, USP17L7, USP17L5, USP17L4, USP17L8, NEURL1B, PPEF2, FITM1, PELO,
POTEF, DDX39A, WBP2NL, CERCAM, CSPP1, TBCEL, PUS1, NOP56, NGDN, CBFA2T3, KIF26B, JUP, CYP4Z1, DUSP15, MOXD1, AP4E1, CCDC28B, NFAT5, SEZ6L2, HECW1, HECW2, HSP90AB2P, TMX4, TMX3, CDC42SE2,
CDC42SE1, APOL6, APOL5, APOL3, URGCP, XYLT2, KLKP1, SULT1C3, BCAS4, BCAS1, SLC8A1, GALNT16, GALNT18, PPL, PRXL2B, TAFA2, TUBAL3, TOMM40L, REEP3, FTMT, TRAM1L1, SZT2, SAR1A, BIN3, PARPBP,
EVC, RPS6KL1, CELSR2, RASEF, PTPN5, BTF3, AGBL3, AGBL1, SLC7A6OS, FOXO6, OSTF1, UBR1, JMY, INVS, LRIG3, LRIG2, RGPD5, FAM114A1, HSFY1, HSFY2, SAP25, FRMPD1, FRMPD2, TGM5, HEPN1,
UBTD2, CHCHD2P9, DIDO1, RAB28, PADI1, PADI6, SAE1, NTAN1, TMSB15A, TTF2, HEPACAM, CPTP, PGM2, PGM3, SBK1, PPP1R12B, PPP1R12C, CEP95, ZFYVE19, ALG11, SHISA3, SAYSD1, DDX59, CKAP2L, SIAE,
GET1, HMMR, KLHL21, CHRDL2, EI24, LMCD1, CBLL2, AFG2B, PRCD, IFT52, IFT57, DDAH2, CRELD2, KIF17, KIF12, NLRP6, NLRP9, NLRP8, KIF1A, LOXL3, SLC49A4, RANBP17, SELENBP1, SLC25A23, SLC25A28,
SLC25A29, POGLUT3, SNX19, SMTN, NEUROD1, MICU3, NEFH, MSRB1, NXN, PGM2L1, IQSEC1, IQSEC3, IQSEC2, GPRASP1, NPC1L1, RDH16, ABRA, TSSK1B, ZFR, SEC16B, GALM, EYA4, EYA3, RBP5, RBP7,
CYGB, GPRC5B, RCN3, CIRSR, RASGRF1, GALNT17, HIGD1A, TRAF7, METTL17, PABPN1, TSPY10, DYRK4, CEP44, MICA, OSBPL11, ELMOD3, FEM1C, FEM1A, EEF1AKMT3, METTL21A, PPP4R2, LXN, NBPF5P, MASTL, MAST1,
MAST4, TLN2, STRN, TMEM167B, TMEM167A, PROM2, RNASE2, CCDC89, ACRBP, FAM161A, TOP2A, CAMK1G, SGCG, SGCD, SGCB, SGCA, SGCZ, NKD1, DGKB, CILK1, TXNDC11, IQCB1, NPL, STRBP, ALDH8A1,
SERHL2, COTL1, SSH2, SSH3, DHX32, HACD3, HACD2, HACD4, MACC1, RAVER1, RAVER2, ATAD3B, STAP2, MRRF, RASIP1, SH3GL3, DCLRE1B, CYP4A22, ECHDC2, LYPLA2, SPAG8, MTHFD2L, ARHGEF28, STEAP1, P4HTM,
UBASH3B, BIVM, EVPL, ABCA5, CLLU1, TSNAX, MRM2, HSPBAP1, S100A7A, GMPPA, RNF39, RNF31, NCEH1, TSNARE1, FAM110A, FAM110B, SNTG2, CORO2B, SPACA4, STK33, DNAAF3, DNAAF5, PEG3, SCAI, ACY3,
IFT122, IKZF1, PTTG3P, CPLANE2, BRPF1, RETREG1, RNF114, MTCL1, PRELID2, BEGAIN, TP53TG5, TP53TG3, IFT80, NRXN1, MLF2, CYREN, MRPL24, MRPL21, NPTX1, RAPH1, DGLUCY, MYO1D, DENND6B, SULT6B1, CEP55,
LGALS9, LGALS8, LGALS7, PCOTH, RPL37AP8, ILKAP, ZFAND6, ZFAND5, MTX3, BMP1, TERF1, RASSF7, CHD1, CHD9, CHDH, MPG, MCPH1, ACOT12, DIO1, DIO3, CAMSAP2, ERC2, MMP23B, B3GNT9, CSKMT,
ATG16L2, MANEAL, PLEKHM2, SLC44A1, MSI1, ENGASE, TPX2, ACTR6, CBY2, GDE1, HIPK4, LARP6, TMEM129, SLC35B1, TMEM35A, NOTCH2NLA, ZNF346, NUDT14, NUDT19, DRG1, CCT8L1P, PHYKPL, ENSA, KIF25, KIF27,
JKAMP, TFR2, PDZK1, KLHL24, PRORP, SMO, MAGED1, ATP8B3, DPPA5, TRIM47, TRIM45, TRIM41, DTNA, HMGN2, CRIPT, CRIP3, NUDT16L1, TTLL5, TTLL4, TTLL7, TTLL6, TTLL1, TTLL9, AKR1C8, RTN4IP1,
SYNDIG1L, GLIS2, BCHE, PPIAL4D, BACH2, MOGAT3, MOGAT1, RGPD6, METTL23, ETFBKMT, RAB2B, ACTL7B, HEXD, ERMARD, UBA7, PPP2R3C, TNS1, TNS4, SHISA5, TMEM216, SHISA2, ARPP21, CANT1, PER3, TMEM74,
ZFAT, CTDP1, FSCN3, FSCN2, G2E3, WDR55, TGFBRAP1, ATF7, PLPP3, B3GLCT, B3GALT2, DRP2, ANKS6, GUCY2C, SENP3, ECHDC3, SLC2A12, HASPIN, GSG1, TSC22D1, RGL4, TRPV4, TRPV2, UBE2K, LIPT2,
BIRC8, STRA8, ADGB, BRINP3, FMN1, HAUS6, HAUS4, HAUS5, HAUS3, ARL17B, ARL17A, ANKRD34B, MARCKSL1, ARHGEF10L, ESPN, PAIP2B, SLC39A1, TP53TG3B, ACTBL2, RPL39P5, COA4, COA7, HYKK, KCNRG, VAMP5,
PLEKHB1, PLEKHB2, GIMAP5, GIMAP1, FBXO4, CCDC85B, SNTB1, CORO1C, MID1, WASF1, WASF3, HECTD2, HECTD4, LZTFL1, PNCK, POC5, SPECC1L, FOLH1B, TNFSF11, SFXN4, CMBL, TOB1, RPE65, LBH, SNX7,
PPP4R3A, PPP4R3B, HSP90AB4P, EML2, EML3, EML6, EML5, TUBB6, KMT2E, CLEC11A, ASB14, HEXIM2, GUF1, MRM1, HNRNPA1L2, CCZ1B, KSR1, KSR2, OLIG2, TCL1A, PRX, NUDT8, EPHX1, HECTD1, CACNA1D,
TAOK3, KCNJ4, UNC13A, IL17RE, SCAPER, GPR137B, ERMP1, ATPAF2, ATPAF1, AFAP1, TMEM174, SKOR1, NME8, NME9, GSKIP, KATNAL1, ATG10, AIF1L, CPT1C, TPST1, C1orf198, BICDL1, DEUP1, CCDC62, SLC25A40,
SLC25A41, SLC25A43, SLC25A44, SLC25A45, SLC25A46, SLC25A47, SLC25A48, PDZD4, NRAS, ZBTB42, P4HA3, MRPL54, MRPL50, MRPL53, PPP1R1C, NF1, PPP1R18, STRIP1, IFI44L, RASSF10, RASA4B, BICC1, EHBP1, DDT, RWDD3,
ERN2, PDRG1, CASP5, KRT28, KRT27, KRT25, AOPEP, ASPM, UNC13C, MIR4315-2, MIR4315-1, PDLIM7, PDLIM1, PDLIM2, QKI, PPFIA3, RYBP, ELMO3, PLXDC1, FILIP1L, FOXA2, INSM2, SEC23B, LRTOMT, RGS7BP,
NDST3, NDST4, AP4S1, ATG9B, LNX1, UGT1A5, PDIA2, TSGA10, SRFBP1, DNASE1L2, CXXC5, C3orf52, AKR1C2, EPS8L3, HSP90AA4P, PRMT8, PRMT6, DHX58, SPSB4, MLXIP, UCKL1, CELF5, CELF4, CELF1, REXO1L1P,
BSND, N4BP3, FUCA2, TEPSIN, GNL1, KITLG, EXOG, CHAMP1, COBL, COQ8B, COQ8A, SIK3, OGDHL, CEP68, COQ10B, COQ10A, QTRT1, FBXL7, NIPSNAP3A, SLC26A6, POM121C, LRRC8D, AKAP14, WDR83, UHMK1,
USP25, USP20, ADAMTS9, DOP1B, MYO3A, FMNL2, MAPRE2, EPN1, PARP3, CEMP1, NECAB2, GOT1L1, APOOL, AGTRAP, VCPKMT, UPRT, NFE2L1, RBBP6, JOSD1, JOSD2, ARHGEF40, MIMS1, SDHAF3, PRTFDC1, GGNBP1,
GGNBP2, AACS, SPANXB1, RPL22L1, FA2H, IL4I1, CST11, ELF3, UPK3A, H1-8, FOLR1, RNF17, CAMK1, CAMKV, VMA22, IPO11, SIX5, RETSAT, KDM3A, TMEM14C, TMEM147, CPPED1, MBNL3, SRSF7, SRSF3,
CISD3, ZNF322, SRL, EIF2AK1, PLVAP, NTRK2, ATG2B, PDILT, RNF151, SEC61G, WRAP73, DUSP29, SLC22A17, SCARA3, USH1G, CES3, KBTBD13, SAC3D1, RAET1G, TBX20, FRMD6, DPF1, BCAP29, DIPK1A, TMEM59L,
ISCA1, ISCA2, ACTRT1, ACTRT2, ACTRT3, ZDHHC16, REG3G, SPSB1, ATP13A1, PYCR2, CD300LG, AZI2, ACTL9, ACTL8, ATP6AP1, ACOT9, RAB41, RALGPS2, RALGPS1, TENT4A, TENT2, LRBA, CAPN15, CAPN13, CAPN12,
CAPN11, IL1RAPL1, EPM2AIP1, LYRM7, PTGFRN, SVEP1, DNAAF19, PTPRH, IFT20, DMP1, RC3H1, AUNIP, TFPI, LRWD1, TUBA3C, TUBA3E, TUBA3D, GK3, FIGN, LGALS7B, MRFAP1, SNX22, SNX20, SNX21, SNX24,
SNX25, TRIM62, TRIM67, TRIT1, NAGPA, RDX, LCA5, PPP1R42, KIZ, KIN, SLC25A18, ISOC1, RHOBTB3, CCNG2, BBS5, MAK, ARF5, CDC37L1, PAK3, NUBP2, DRC4, GAS7, FCGR2B, FCGR2C, CUL9,
C11orf24, ANXA13, MRPL4, MRPL2, CBLN3, LDHAL6A, LRRC8C, TARS3, ENOSF1, PTP4A3, HEMK1, ULBP1, POLR2D, POLR2G, ANKHD1, TMCO1, LRIT3, GOLGA7B, ZIC1, CCT8L2, NT5C3B, MEX3C, MTMR9, DNASE2B, TEK,
SNAP47, STXBP6, CCZ1, HAP1, SGSM1, KCNAB1, KCNAB3, KCNAB2, STIL, DTX2, DTX3, OXR1, AKR1E2, PARS2, TLR1, TLR6, ARID4B, PLEKHA4, PLEKHA7, UBXN6, AWAT1, LCTL, MSRB2, HACD1, MTFMT,
RPS10P5, MRS2, PDE12, UBL4B, RANBP6, RANBP3, MC1R, C12orf57, NAV1, CFAP45, HNRNPA2B1, USP17L6P, DESI2, DESI1, CREB3L3, CREB3L1, CREB3L4, PRR11, RNF24, GNPDA2, RASAL3, RASAL2, CCDC125, STK25, TUBB2A,
TUBB2B, SPDYC, DNMBP, GABARAPL3, CLSTN1, CYP4V2, CASP16P, PABPC5, CTNNBL1, GLI2, KIAA0586, RGS22, PIPSL, ALKBH6, CYB5B, ZMPSTE24, MRPL38, THOC5, NLN, SELENON, MTMR12, CEP57L1, NBPF6, RBM42, PPM1G,
KPRP, GINS4, ADIG, CAPN8, SPAG4, HSDL1, HIVEP3, EOGT, STPG1, STARD7, DDTL, TRIP12, NCLN, DNAL4, ARMC10, PLEK2, DYNLT2, RPS26P11, FRK, FRY, PNPLA7, PNPLA6, RBMS3, UBTFL1, ASIC3,
TNPO3, METTL8, CFAP52, POP7, ACE2, GRIPAP1, ANKRD13D, ANKRD13A, MKLN1, CDC42BPG, CDC42BPA, CDC42BPB, TXNRD3, UBE2E3, RPL7L1, CDKL4, CDKL1, CDKL3, CDKL2, FBXO22, XXYLT1, PCMTD2, PCMTD1, TUBA4B, POU2F2,
CARMIL3, MS4A3, SYT12, GPHN, STRN4, GPSM3, DDX3Y, LARGE2, MRPS30, PARVG, FRMD4A, FRMD4B, DYSF, CCND3, RPS27L, C15orf62, ST6GALNAC6, BCO2, DTD1, SPATC1, UGT2B7, UGT2B4, DSTN, DDIAS, DOK3,
PPP2R2D, CEP85, EEF2KMT, SYNPR, SHROOM3, SHROOM1, UXS1, SLC48A1, ASB6, ASB8, ASB9, GPCPD1, PRELID3B, PRELID3A, NBPF15, NBPF14, NBPF12, NBPF11, NBPF10, PAPOLB, KIF5C, TRIM31, NEURL1, NEURL4, TRIM16L,
COMMD6, GTF2I, RGMB, GPRASP3, TBC1D32, TRNAU1AP, TMEM126B, PDC, CNIH1, CNIH2, PKD2L1, SPRR2G, SPRR2F, STX1B, FAIM, STX11, MOSPD1, DPP7, STMN4, STMN3, DUSP8, GBGT1, TMEM106C, SUMO3, UBXN2B,
EDARADD, RTTN, SPEM1, UNC5CL, BNC1, SYNGAP1, GPR37, GK2, CEP170B, CEP85L, AHCYL1, A4GNT, CAPN5, CAPN9, PRRC2A, SOHLH1, GRAMD4, TRAPPC3L, POMGNT1, BCL11A, PIM3, FKBP7, FKBP3, FKBPL, PRRC1,
TBCE, PANK3, PANK4, ETAA1, ST6GALNAC3, ST6GALNAC1, YIPF7, ZAR1, OXSR1, FMO6P, GBP3, GBP4, COA8, TMOD2, GIPC2, BTBD6, SPATS2, FAAH, ACAP1, SELENOM, SLC7A14, ITGA1, ITGA2, ITGA3, ITGA5,
ITGA7, CADPS2, UPK2, RAD9A, EIF4E1B, LPAR1, GOLGA8J, GOLGA8G, GOLGA8F, CRIPTO, VPS13A, TMEM160, SNAP91, MACROD1, ZPBP, SYT8, SYT9, SYT7, ENO4, PLA2G7, PLA2G5, UNC50, MAP1A, MAGEH1, PACRG,
PCSK4, SAMSN1, ASTN2, GJB6, GABBR1, IL24, OR2C1, HES1, BCL9, NPEPL1, CLMN, SPRYD4, HDDC2, CRABP1, KYAT3, INSL3, KLHL17, CRCP, TUBA1C, PGPEP1, EEF1A2, ZFHX3, GCGR, DPH2, PAM,
MOS, YBEY, BCL2L15, CHIC2, NCOA2, NCOA1, NOBOX, INCA1, GOLGA8DP, DLX5, SYNGR2, XIRP2, NTN1, NTN3, B4GALNT4, B4GALNT2, B4GALNT3, SPHKAP, DMRT1, PLA2G12A, ETFRF1, SLC23A2, OSGEPL1, HTR1B, RFNG,
SCNN1A, PPIF, THEMIS2, AQP11, AMH, GFM1, NEIL2, SPEF2, ARHGEF37, C6orf136, UTS2R, LRRC10, CHRNA7, MTCP1, NTF3, SLC31A1, SLC31A2, GTF2A1L, RNF128, PATE4, EMILIN3, P2RX3, RMDN1, CALB1, ZCCHC17,
ANKS4B, ALS2CL, DSP, CAPZA3, CERK, TIPE2, KISS1, CLUH, IL11, IL13, EFHD1, MS4A2, DSC3, VWA8, KCNN2, PKIA, RASGRP3, LRRN3, COX7B2, P2RY13, DAB1, CRHR2, DRD4, DRD2, DRD3,
TBXA2R, TMSB4Y, APBB2, TRIM59, KRTCAP2, CD248, ZFPM2, FASTK, BECN1, CDH11, CREG2, PLAAT1, CKAP2, NPHS1, PLGRKT, SPATA4, PTRH1, CTBP1, EPS15L1, FAM20A, NAXD, SERINC3, KXD1, DCAF5, SLC6A11,
KRAS, ADAM9, GOLGA6D, GOLGA6C, GOLGA6B, GOLGA6A, TMEM65, TMEM64, PRM3, KLF6, REST, ZFPM1, BPI, DNAJC11, NOX3, CNKSR3, ASTN1, DLL1, KNCN, AQP5, ADORA1, ADORA3, FHL3, GLRX3, CACNA2D1,
MPV17L2, STK16, ARNT2, ZNRF4, CST8, HDHD5, CEBPB, EXTL1, SYNC, AP4B1, NXNL1, SYN2, TPRG1, RNF112, RAB40C, PNN, HAMP, IGFBP2, BRD2, KCNK9, KCNK1, SEMG1, SEMG2, GLYATL3, GLYATL1,
MYOD1, FNDC1, ACOXL, MARCKS, NPPA, DACT3, DACT2, VAX2, ODAM, MIX23, PREPL, FBXO32, HGFAC, TRMT2B, ZP1, TTYH1, CLPB, NHERF2, CMTM3, CHRFAM7A, FUS, FCSK, CLK1, SPATA32, ELN,
KPNA6, MRM3, SCGB1A1, PDCD2, PLEKHA8P1, IL12B, IL12A, PDCD11, DHRS7C, AIDA, SYCN, ACSM3, NDC1, TRIM26, DNAJC27, MYL12A, ABHD6, DYNLT4, GOLGA8EP, RAPGEF4, UBE4A, TBC1D21, ANKRD33, SUN1, TECRL,
CACFD1, TIMP4, TSACC, SCN3A, NRBP1, PRR5L, DLG3, MSTN, EPDR1, ARMCX3, STARD10, GLTPD2, JUN, PURA, MAN2B2, FSTL3, KCTD11, AKR1A1, OXNAD1, KCNJ11, EXOC6B, ID2B, CLCA1, TESK2, COMTD1,
SLC8A3, ZBED8, PORCN, LAT2, REEP6, ARL6IP1, DUOXA1, DUOXA2, KCNH2, DCAKD, FOXP3, IL10RA, MFNG, SLC34A1, PIF1, SYS1, ADRA1A, GABRG2, TGM6, SDSL, GRIK5, PPP1R3G, PPP1R3D, PPP1R3B, MMEL1,
SSX2, ANGPTL6, PLA2G1B, EGLN2, RP9, MYOZ3, GGN, GTPBP10, LPO, DDAH1, RANBP10, RPUSD4, PSTPIP2, ICAM4, NRG1, TFCP2L1, OTX2, IRX3, DBNDD2, DBNDD1, WNK4, AREG, PRDX4, PITX2, PITX1,
RDH13, KAT2B, FXYD3, METTL18, TMEM184A, GRM5, SOST, TPO, CDKAL1, PVALB, PRSS23, ST8SIA5, ST8SIA1, GALK2, SECISBP2, SLC27A1, FGF9, FGF7, FGF4, FGF3, ABRAXAS2, LEP, DGKA, EXOC2, EXOC6,
BOLA1, BSPRY, MC2R, POFUT4, MANF, FTSJ1, ITIH4, MPP1, FNDC3B, CCDC136, SPACA1, STK31, MAP2K5, TBXT, CDR2, SYNGR1, GAP43, FBXL12, GRN, ITGB1BP2, CPLX3, RNF133, TSHZ3, MYO1F, SLC39A12,
BMP6, CAP1, GRPEL2, REPIN1, GRIN2B, GRIN2A, SBF2, PSTK, BHMT2, MMP28, OXT, NDUFAF8, FST, CRYGB, HBM, NAPB, IGFBP6, TUSC2, PHEX, NUDT13, STX2, LGI3, NECAP1, GTPBP8, CX3CR1,
NEUROG3, AFMID, PFDN1, MCOLN3, CRIP2, CRH, ASPSCR1, BMAL2, GOLGA2P5, UQCC5, CIT, HEPH, PAM16, SPP1, RAB24, ZPBP2, COX16, FBXW2, TGFBR1, PERP, PRLH, SLC3A1, CACNB1, MKI67, GNAT3,
ATF1, CTTNBP2, B3GALT1, BSX, SFTPB, SFTPC, TSC22D4, NFKBIL1, RAPSN, LFNG, MEA1, CA5BP1, TNFAIP2, SLC39A6, CA8, CA6, PMFBP1, OOEP, MIDN, SFXN5, SFXN2, SFXN1, SSTR3, SSTR4, ATP1B2,
ATP1B3, NPY5R, TLX2, OLFM3, APEX2, DENND5A, ARMC1, CHGB, NT5DC3, PPTC7, CHTF18, PRL, NUDT2, SLC16A1, PJA1, ZNF106, KCNJ2, KCNJ8, CMYA5, NCOR1, FFAR4, SS18, GJB3, CCL2, LUC7L2,
NME3, EPB42, KATNAL2, DUSP19, DUSP12, OPRD1, CABS1, NRAP, UMOD, MRPL57, TRIQK, IQCE, WDTC1, PPP1R1A, EEFSEC, SPESP1, LAMC2, SYNPO2L, TOMM20L, RUNDC3A, IPCEF1, GABBR2, SSTR1, SOX15, IER2,
LYST, TPBG, TINAGL1, NAXE, TMTC1, PDCD2L, GAL, PON2, PRSS42P, DACH1, CTHRC1, HOMER1, RCBTB2, PPP1R9A, TXNDC9, PRMT9, PPARGC1B, SMAP1, HTR5A, IL22RA2, ANKRD23, TRIM36, ADO, SEZ6, N4BP2,
SEPTIN14, VANGL2, ADCK5, ADCK2, ADCK1, NPPC, TRMT61A, TRH, TRO, MAGEB18, SCG2, MAP9, CDH3, GLCCI1, MED28, SEPTIN8, SEPTIN6, SEPTIN1, SEPTIN3, FGF22, MPST, ARID3C, MUTYH, CYB5R2, TGFBR3,
CD93, SDHAF4, AGTR2, ABCC9, DNM1, ELF5, MICOS13, EDA, KHDRBS1, LYRM2, LYRM1, NTRK3, MIR1273D, FABP9, HDHD3, WEE1, AKAP4, AKAP3, AKAP8, DNAJC4, MECP2, CDK5RAP1, PMPCB, FRMD5, PKNOX1,
PKNOX2, FRMD3, PPP1R15B, DNMT3B, E2F5, E2F1, IZUMO1, LIPF, TBP, GABRB2, LCMT1, NKX2-5, POMK, RNASEH1, MBD4, MBD1, MBD3, MBD2, PANX2, ZBTB16, TEX101, NRF1, BIK, TNFRSF1B, FOSL1,
VSX2, CCNG1, NIPA2, NIPA1, MAZ, MAF, JAGN1, HMCN1, CLIP2, CD46, CD40, PSAPL1, ANXA10, LDHAL6B, CATSPER4, CATSPER3, UQCC1, ITFG2, SIN3B, TMCO6, MIB2, NPNT, PRSS12, LACTB2, IL17RB,
PLEKHA5, MYH14, LMF1, SH3TC2, ARNT, SLAMF1, HDGFL3, RUNX2, ARHGEF38, C1QL1, C1QL3, TRMT5, DERA, HEBP1, SLC12A3, GKN1, CRACR2B, CDK5R2, EXOC3L4, EXOC3L2, TATDN3, PTPRN2, GLIPR1L1, ID4, ID3,
OSGEP, TACR3, TACR1, SASH3, FMC1, GTSF1, SEPTIN11, SRPX, ABHD11, COXFA4L3, OXLD1, ZAR1L, PHTF1, GDF9, TMEM119, SLC35A4, SLC35A5, STON1, STON1-GTF2A1L, PCSK1N, TIMM23B, CNGA3, CCDC47, IQGAP3, RNF180,
BMPR2, CST3, SYT10, SYT17, NDN, AFG1L, ABCA8, ABCA9, HTR3A, ARAF, SAMD9L, SH3BP1, LMTK1, GNB1L, KCND3, MAP6D1, SCAMP3, RASD1, NNAT, RAB3D, TMEM190, SHROOM2, RDH8, DMAC2, LYPLAL1,
GOLGA8CP, IFNGR1, BLM, ACYP2, SMPX, DNAJC30, NEURL2, DECR2, TFF3, LMNTD1, SLC1A6, SSX2B, SLC2A2, IQUB, ADD3, MALRD1, STMN1, BMP15, UBXN2A, EMID1, TRPC1, TRPC7, VGLL2, CADM2, CADM1,
SEPTIN10, CLDN10, CLDN19, LAT, RCAN1, BEND5, ARVCF, ST6GALNAC5, CAVIN4, MRTFB, EFNB1, UCMA, RRS1, USP2, NIN, OTOG, TMOD4, TMOD3, ATRN, SLC7A11
